# hyperostosis

Organism: Homo sapiens
Source: Rat Genome Database disease ontology annotations
Evidence codes: EXP inferred from experiment; IAGP association of genotype and phenotype

A bone remodeling disease that results in an abnormal growth of located in bone.

Genes annotated directly (2):
- PTH (parathyroid hormone): EXP from CTD PMID:25289773
- COL2A1 (collagen type II alpha 1 chain): IAGP from ClinVar PMID:25741868

Further genes annotated to more specific terms (44):
A4GALT INPP5D OPTN EXT1 LRP4 GLI2 DLGAP1 GH1 LIFR TNF TNFRSF11A PTH1R FAM111A PML SOST HNRNPA2B1 EGF COL1A1 IGF1 SLC29A1 PLCB4 SQSTM1 PFN1 PDE4D RIN3
SLC39A14 NUP205 PIGV CEP290 ZNF687 PTPN11 CSF1 LRP5 HNRNPA1 IL6ST TBCE GJA1 DCSTAMP ANXA11 VCP COX4I2 TNFRSF11B HSPG2 EXT2

Identifier: DOID:205
Synonyms: Bone Hypertrophies; Bone Hypertrophy; Hyperostoses; hypertrophy of bone
Parent terms: is a bone remodeling disease
Child terms with annotated genes: sclerosteosis (2); SOST-related sclerosing bone dysplasia (3); Worth syndrome (1); exostosis (13); Caffey disease (4); Paget disease of bone (18); diffuse idiopathic skeletal hyperostosis (1); Hyperostosis Cranialis Interna (1); Calvarial Hyperostosis (1); Schwartz-Lelek Syndrome (1)
